Organism: Homo sapiens
Source: miEAA, GO Annotations indirect mature

microRNAs (23):
- hsa-miR-1260b
- hsa-miR-190a-3p
- hsa-miR-4672
- hsa-miR-6126
- hsa-miR-8070
- hsa-miR-6768-5p
- hsa-miR-4493
- hsa-miR-6504-3p
- hsa-miR-582-5p
- hsa-miR-155-5p
- hsa-miR-3937
- hsa-miR-605-3p
- hsa-miR-5702
- hsa-miR-3152-3p
- hsa-miR-552-3p
- hsa-miR-423-5p
- hsa-miR-4789-5p
- hsa-miR-6864-5p
- hsa-miR-769-3p
- hsa-miR-1265
- hsa-miR-8080
- hsa-let-7b-5p
- hsa-miR-101-3p

microRNA set: positive regulation of adaptive immune memory response (GO:1905676)
